Organism: Danio rerio
Source: Gene Ontology annotations
Aspect: molecular function
Evidence codes: IBA biological aspect of ancestor; IEA electronic annotation; ISS sequence or structural similarity

Genes annotated directly (4):
- dusp29: enables, IEA; ISS
- mtmr2 (myotubularin related protein 2): enables, ISS PMID:9736772
- pald1a: enables, IBA
- tns2b (tensin 2b): enables, IBA

Genes annotated directly: enables, IEA; IBA (21):
- dusp22a
- ptprz1a
- ptprub
- ptena
- ptpn3
- ptprfb
- ptpreb
- dusp22b
- ptprua
- ptpn21
- ptpra
- ptp4a3b
- cdc25d (cell division cycle 25 homolog d)
- ptpn5
- acp1
- epm2a
- cdc25b (cell division cycle 25B)
- ptpn4b
- ptpn9a
- ptprea
- ca16b (carbonic anhydrase XVI b)

Genes annotated directly: enables, IEA (78):
- cdc14aa (cell division cycle 14Aa)
- cdc14ab (cell division cycle 14Ab)
- cdc14b (cell division cycle 14B)
- cdkn3 (cyclin dependent kinase inhibitor 3)
- dusp1
- dusp10
- dusp11
- dusp13a
- dusp16
- dusp19a
- dusp19b
- dusp26
- dusp28
- dusp3a
- dusp5
- dusp7
- dusp8b
- eya1
- eya4
- mdp1
- mtm1 (myotubularin 1)
- mtmr14 (myotubularin related protein 14)
- mtmr1a (myotubularin related protein 1a)
- mtmr1b (myotubularin related protein 1b)
- mtmr3 (myotubularin related protein 3)
- mtmr4 (myotubularin related protein 4)
- mtmr7a (myotubularin related protein 7a)
- mtmr7b (myotubularin related protein 7b)
- pgp
- ptenb
- ptp4a1
- ptpdc1a
- ptpdc1b
- ptpmt1
- ptpn1
- ptpn12
- ptpn13
- ptpn18
- ptpn20
- ptpn22
- ptpn23a
- ptpn2a
- ptpn4a
- ptpn6
- ptpn9b
- ptprb
- ptprbl
- ptprc
- ptprda
- ptprdb
- ptprfa
- ptprh
- ptprjb.1
- ptprjb.2
- ptprk
- ptprn2
- ptprna
- ptprnb
- ptpro
- ptprq
- ptprr
- ptprsa
- ptprsb
- ptprt
- ptprz1b
- si:ch1073-184j22.2 (si:ch1073-184j22.2)
- si:ch1073-391i24.1 (si:ch1073-391i24.1)
- si:ch211-195b15.8 (si:ch211-195b15.8)
- si:ch211-203d1.3 (si:ch211-203d1.3)
- si:ch211-223p8.8 (si:ch211-223p8.8)
- si:dkey-175m17.7 (si:dkey-175m17.7)
- ssh1a
- ssh1b
- ssh2a
- ssh2b
- ubash3ba (ubiquitin associated and SH3 domain containing Ba)
- ubash3bb (ubiquitin associated and SH3 domain containing Bb)
- zgc:77752 (zgc:77752)

GO term: protein tyrosine phosphatase activity
Catalysis of the reaction: protein tyrosine phosphate + H2O = protein tyrosine + phosphate.
Identifier: GO:0004725
Parent terms: is a phosphoprotein phosphatase activity
Child terms with annotated genes: non-membrane spanning protein tyrosine phosphatase activity (7); MAP kinase tyrosine phosphatase activity (6)
